# cell redox homeostasis

Organism: Escherichia coli K-12
Source: Gene Ontology annotations
Aspect: biological process
Evidence codes: IBA biological aspect of ancestor; IDA direct assay; IEA electronic annotation; IMP mutant phenotype; NAS non-traceable author statement

Any process that maintains the redox environment of a cell or compartment within a cell.

Genes annotated directly (12):
- trxA (thioredoxin 1): acts upstream of or within, IMP PMID:9188456 | involved in, IBA
- grxD (glutaredoxin 4): involved in, NAS PMID:27951647
- grxA (reduced glutaredoxin 1): involved in, IEA
- gor (glutathione reductase (NADPH)): involved in, IEA; IBA
- cydC (heme ABC transporter subunit CydC): involved in, NAS PMID:26699904; IMP PMID:8892838; IEA
- dsbD (thiol-disulfide exchange protein DsbD): acts upstream of or within, IMP PMID:7628442 | involved in, IBA
- cydD (heme ABC transporter subunit CydD): involved in, IMP PMID:12393891; NAS PMID:26699904; IMP PMID:8892838
- grxC (reduced glutaredoxin 3): involved in, IEA
- ibaG (acid stress protein IbaG): involved in, NAS PMID:27951647
- nrdH (glutaredoxin-like protein NrdH): acts upstream of or within, IDA PMID:9218434 | involved in, IEA; IBA
- bolA (DNA-binding transcriptional dual regulator BolA): involved in, NAS PMID:27951647
- sthA (soluble pyridine nucleotide transhydrogenase): involved in, IMP PMID:11731130

Genes annotated directly: involved in, IBA (5):
- ahpF (alkyl hydroperoxide reductase, AhpF component)
- cnoX (chaperedoxin)
- trxB (thioredoxin reductase)
- bcp (thiol peroxidase)
- ahpC (alkyl hydroperoxide reductase, AhpC component)

Complexes and other annotated entities (3):
- bolA-grxD iron-sulfur cluster assembly complex: involved in, NAS PMID:27951647
- Glutathione/cysteine ABC exporter complex: involved in, NAS PMID:26699904
- ibaG-grxD iron-sulfur cluster assembly complex: involved in, NAS PMID:27951647

Identifier: GO:0045454
Parent terms: is a cellular homeostasis
